Organism: Homo sapiens
Source: ChEA3 tissue library, other lower GI
Content: genes co-expressed with the factor in samples of this tissue

Co-expressed genes (300):
CTDSP2, PI4KA, ADD1, WDR1, BCL2L2, ARHGEF11, MAU2, HNRNPL, KMT2D, SEC24C, HNRNPUL2-BSCL2, TGFBR2, TLN1, TRPC4AP, ASXL1, PRPF8, GCN1, CALCOCO1, SPTAN1, KHNYN, SEPTIN8, SUN1, ZC3H7B, SENP3, RAF1,
CORO1C, EXT2, GNB1, ARAP1, ACTG1, COPA, B4GALT5, PIEZO1, CHTF8, BRD1, COL4A2, ADAR, PRRC2B, DHX38, CRKL, DIDO1, CYFIP1, KLF13, MAML1, KDM3B, ESYT2, FLII, USP19, KDM5C, EEF2,
ABL1, EHBP1L1, CERK, MCAM, TMEM248, CASC3, ACLY, DLST, A2M, POLG, RIPK1, LARP1, FYCO1, VEGFA, BLTP2, PNMA1, SVIL, SNRNP200, MAPK1, TXNDC5, YWHAH, TNS1, DCAF8, DAB2IP, TRAPPC10,
PLEKHO2, ISY1-RAB43, ILRUN, CNOT12, PEX5, RP11-958N24.1, SUPT6H, TRRAP, FAM219A, PBX2, IP6K1, MFN2, PKD1P1, PTTG1IP, WBP1L, NDST1, QRICH1, LDB1, TRAF3, CTNNA1, ARHGEF7, SF3A1, IGF2R, GPR107, DDB1,
CAP1, KDM2A, CTC-435M10.3, GOLGA3, APP, NACC2, STAT2, HSPG2, OSBP, SBF1, MAPRE1, JAK1, LASP1, MKRN1, SNX33, DDX23, GANAB, NBR1, UBE2Q1, NCSTN, RAPGEF1, PLEC, HDGF, UBE3C, TBC1D1,
ARPC2, COL4A1, CACNA1C, ELF4, EMILIN1, SKI, FAM168B, EIF4G1, PSAP, ETS2, SORBS1, JADE2, RBM15B, ERGIC1, SIK3, SRCAP, CMIP, SMG5, NOTCH1, ZMIZ1, MAPK14, MYO9B, SNX1, STAT5A, ABR,
RBM33, JOSD1, GRB2, GSE1, MPRIP, LRP1, CTSB, TMBIM6, TNS3, MADD, APLP2, GTPBP2, MSN, LRIG1, HNRNPF, LPCAT1, FOXF1, CXCL12, ITPR1, GPR17, NRP2, NPTN, DDX42, ABHD2, SIRPA,
MAST2, ATXN2L, FLNA, MYH9, TRANK1, RTL6, DENND5A, MBD1, SETD3, TRIO, NOMO1, ATP8B2, TENT4A, DVL3, ANKFY1, TACC1, KIF13A, ATP6V1B2, ARHGEF17, LENG8, MINK1, HIRA, SMCR8, BRPF3, CAPN2,
TBC1D2B, CTTN, CDK9, PHC2, ZDHHC3, TGOLN2, MAPKAPK2, PIK3C2B, MTMR3, APH1A, CTNND1, PYGO2, CMTR1, FNBP1, STAT3, PRRC2A, MARCHF8, PCNX3, COL6A2, TSPOAP1, RNF112, EIF4EBP2, CYTH3, PKD1, IGSF9B,
H6PD, PPP4R1, NPIPA1, CAVIN1, NYAP1, EEF1A1, ALKBH5, CAMSAP1, LAMC1, USF1, DAZAP2, MLLT1, TFDP1, ZNF592, UBC, ANXA6, ANKRD52, MTA2, JCAD, EPHB4, IST1, CALCOCO2, SRPRA, FOXK1, ADARB1,
RALB, FBXO7, NFKB1, CUL4A, MEIS3P2, LAMB2, AKAP17A, MYO18A, RGP1, STK38, EDEM1, POM121, BTN2A1, SPTBN1, SMAP2, PABPC1, STOM, KIF3B, DCAF7, FLNB, DIP2C, MAN2B1, INPP5A, RUSF1, SH2B2,
DPYSL3, COL15A1, CSRP1, ZNF384, RAI1, LAMB1, USP22, CPSF7, SRF, HTT, CHMP4B, SARAF, CCAR2, ALDH18A1, PKD1P6, MGAT5, ITM2C, UNC13B, NFE2L1, SNX19, PHF2, SPRY2, GTF2IP4, GBF1, AC255361.1

Transcription factor: STAT5B (signal transducer and activator of transcription 5B)
